Gene set: Sec1-like, domain 2
Species: Homo sapiens
Database: Harmonizome dataset InterPro Predicted Protein Domain Annotations
Link: https://www.ebi.ac.uk/interpro/entry/IPR027482
Set type: protein domain
Association: protein-protein domain associations by sequence similarity to domain signatures
Measurement: association by computational motif search

Genes (8):
VPS45, VPS33A, SCFD2, STXBP1, STXBP3, VPS33B, STXBP2, SCFD1
